Organism: Mus musculus
Source: Mouse Genome Informatics, Mammalian Phenotype annotations of single-gene genotypes

Genes whose perturbation gives this phenotype (16):
- Chrna4 (cholinergic receptor, nicotinic, alpha polypeptide 4): Chrna4<tm1Jbou>/Chrna4<+> PMID:17146052; Chrna4<tm1Jbou>/Chrna4<tm1Jbou> PMID:17146052; Chrna4<tm2Jbou>/Chrna4<+> PMID:17146052; 1 more
- Pcmt1 (protein-L-isoaspartate (D-aspartate) O-methyltransferase 1): Pcmt1<tm1Shs>/Pcmt1<tm1Shs> PMID:9482793
- Slc13a1 (solute carrier family 13 (sodium/sulfate symporters), member 1): Slc13a1<tm1Mark>/Slc13a1<tm1Mark> PMID:14578452; Slc13a1<tm1Mark>/Slc13a1<+> PMID:14578452
- hpc (hyperspiny Purkinje cell): hpc/hpc
- Arx (aristaless related homeobox): Arx<tm1.1Jno>/Y PMID:19587282
- Myo5a (myosin VA): Myo5a<d-n>/Myo5a<d-n> PMID:21508232; Myo5a<d-l>/Myo5a<d-l>; Myo5a<d-l32J>/Myo5a<d-l32J>
- Sptbn2 (spectrin beta, non-erythrocytic 2): Sptbn2<Gt(XK442)Byg>/Sptbn2<Gt(XK442)Byg> PMID:20231455
- Cacnb4 (calcium channel, voltage-dependent, beta 4 subunit): Cacnb4<lh>/Cacnb4<lh> PMID:12223573
- Lgi1 (leucine-rich repeat LGI family, member 1): Lgi1<tm1Mafu>/Lgi1<+> PMID:20133599
- Gabbr1 (gamma-aminobutyric acid type B receptor subunit 1): Gabbr1<tm1Bet>/Gabbr1<tm1Bet> PMID:11498050
- Gabbr2 (gamma-aminobutyric acid type B receptor subunit 2): Gabbr2<tm1Bet>/Gabbr2<tm1Bet> PMID:15240800
- Cacna1a (calcium channel, voltage-dependent, P/Q type, alpha 1A subunit): Cacna1a<tm2Nobs>/Cacna1a<tm2Nobs> PMID:19854154
- Bsn (bassoon): Bsn<tm1Gund>/Bsn<tm1Gund> PMID:12628169
- cri (cribriform degeneration): cri/cri PMID:428488
- Kcnq2 (potassium voltage-gated channel, subfamily Q, member 2): Kcnq2<tm2.1Snhr>/Kcnq2<tm2.1Snhr> PMID:24586341; Kcnq2<tm2.1Snhr>/Kcnq2<+> PMID:24586341; Kcnq2<tm3.1Snhr>/Kcnq2<+> PMID:24586341
- Scn1a (sodium channel, voltage-gated, type I, alpha): Scn1a<tm1Wac>/Scn1a<tm1Wac> PMID:16921370; Scn1a<tm1.1Aesc>/Scn1a<tm1.1Aesc> PMID:20100831

Phenotype: clonic seizures
increased number or decreased threshold for the induction of a seizure characterized by unilateral or bilateral rhythmic jerking movements of the arms and legs caused by alternating contraction and relaxation of muscle
Identifier: MP:0003996
Parent terms: is a convulsive seizures
